N-4-Methoxyphenyl acrylamide
Homo sapiens, Probes & Drugs

Targets (5):
- CAVIN4 (caveolae associated protein 4): covalent
- MURD: covalent
- TGM2 (transglutaminase 2): covalent; biochemical pActivity 4.24
- MURB: covalent
- MURE: covalent
